# resistance to chemicals: increased (butan-2-ol)

Organism: Saccharomyces cerevisiae S288C
Source: Saccharomyces Genome Database phenotype annotations

Genes whose perturbation gives this phenotype (1):
- GPP2 (glycerol-1-phosphatase GPP2): overexpression, classical genetics PMID:23855998

Parent terms: is a resistance to chemicals: increased
